Organism: Homo sapiens
Source: Probes & Drugs

Targets (9):
- GRIA1 (glutamate ionotropic receptor AMPA type subunit 1): biochemical pActivity 6.92
- GRIA4 (glutamate ionotropic receptor AMPA type subunit 4): biochemical pActivity 6.92
- GRIK1 (glutamate ionotropic receptor kainate type subunit 1): biochemical pActivity 5.43
- GRIA3 (glutamate ionotropic receptor AMPA type subunit 3): biochemical pActivity 6.92
- GRIK3 (glutamate ionotropic receptor kainate type subunit 3): biochemical pActivity 5.43
- GRIK4 (glutamate ionotropic receptor kainate type subunit 4): biochemical pActivity 5.43
- GRIK2 (glutamate ionotropic receptor kainate type subunit 2): biochemical pActivity 5.43
- GRIA2 (glutamate ionotropic receptor AMPA type subunit 2): biochemical pActivity 6.92
- GRIK5 (glutamate ionotropic receptor kainate type subunit 5): biochemical pActivity 5.43

Compound: (S)-5-NITROWILLARDINE
